# base-excision repair, gap-filling

Organism: Sus scrofa
Source: Gene Ontology annotations
Aspect: biological process
Evidence codes: IBA biological aspect of ancestor; IEA electronic annotation

Repair of the damaged strand by the combined action of an apurinic endouclease that degrades a few bases on the damaged strand and a polymerase that synthesizes a 'patch' in the 5' to 3' direction, using the undamaged strand as a template.

Genes annotated directly (3):
- POLD1 (DNA polymerase delta 1, catalytic subunit): involved in, IBA; IEA
- POLE (DNA polymerase epsilon, catalytic subunit): involved in, IBA; IEA
- POLL (DNA polymerase lambda): involved in, IEA

Identifier: GO:0006287
Parent terms: is a DNA metabolic process; part of base-excision repair
